4-7 days post-L4 adult hermaphrodite Ce
Caenorhabditis elegans, WormBase development annotations

At 20 Centigrade: 4-7 days after L4-adult molt. 7-10 days after first cleavage.

Identifier: WBls:0000069
Parent terms: is a occurrent; is a C. elegans life stage occurring during adulthood; part of adult hermaphrodite Ce

Genes expressed at this stage (4):
- set-18 (Histone-lysine N-methyltransferase set-18): WBPaper00053790
- lin-14 (Protein lin-14): WBPaper00026999
- lin-4 (ncRNA): WBPaper00026999
- mir-228 (ncRNA): WBPaper00045768
